# Hormone sensing differentiated, Gland

Organism: Mus musculus
Source: singleCellBase
Tissue: Gland

Markers, PMID 29225342 (5):
Esr1, S100a6, Pgr, Prlr, Cited1

Papers: Differentiation dynamics of mammary epithelial cells revealed by single-cell RNA sequencing
